Gene set: Abnormal Endometrium Morphology MP:0004896
Species: Mus musculus
Database: Enrichr library MGI Mammalian Phenotype Level 4 2024
Set type: genes associated with a phenotype
Resource: http://www.informatics.jax.org/

Genes (9):
- Acsl4 (acyl-CoA synthetase long-chain family member 4)
- Cables1 (CDK5 and Abl enzyme substrate 1)
- Cenpb (centromere protein B)
- Egr1 (early growth response 1)
- Esr1 (estrogen receptor 1 (alpha))
- Fau (FAU ubiquitin like and ribosomal protein S30 fusion)
- Gata4 (GATA binding protein 4)
- Hoxa11 (homeobox A11)
- Lepr (leptin receptor)
